Gene set: GOCC_IMMUNOGLOBULIN_COMPLEX
Species: Homo sapiens
Database: MSigDB 2026.2.Hs, GO cellular component
Description: immunoglobulin complex
Exact source: GO:0019814

Members (123):
- CD79A (CD79a molecule)
- CD79B (CD79b molecule)
- IGHA1 (immunoglobulin heavy constant alpha 1)
- IGHA2 (immunoglobulin heavy constant alpha 2 (A2m marker))
- IGHD (immunoglobulin heavy constant delta)
- IGHE (immunoglobulin heavy constant epsilon)
- IGHG1 (immunoglobulin heavy constant gamma 1 (G1m marker))
- IGHG2 (immunoglobulin heavy constant gamma 2 (G2m marker))
- IGHG3 (immunoglobulin heavy constant gamma 3 (G3m marker))
- IGHG4 (immunoglobulin heavy constant gamma 4 (G4m marker))
- IGHM (immunoglobulin heavy constant mu)
- IGKC (immunoglobulin kappa constant)
- IGKV1-12 (immunoglobulin kappa variable 1-12)
- IGKV1-13 (immunoglobulin kappa variable 1-13)
- IGKV1-16 (immunoglobulin kappa variable 1-16)
- IGKV1-17 (immunoglobulin kappa variable 1-17)
- IGKV1-27 (immunoglobulin kappa variable 1-27)
- IGKV1-37 (immunoglobulin kappa variable 1-37 (non-functional))
- IGKV1-39 (immunoglobulin kappa variable 1-39)
- IGKV1-5 (immunoglobulin kappa variable 1-5)
- IGKV1-6 (immunoglobulin kappa variable 1-6)
- IGKV1-8 (immunoglobulin kappa variable 1-8)
- IGKV1-9 (immunoglobulin kappa variable 1-9)
- IGKV1D-12 (immunoglobulin kappa variable 1D-12)
- IGKV1D-13 (immunoglobulin kappa variable 1D-13)
- IGKV1D-17 (immunoglobulin kappa variable 1D-17)
- IGKV1D-33 (immunoglobulin kappa variable 1D-33)
- IGKV1D-37 (immunoglobulin kappa variable 1D-37 (non-functional))
- IGKV1D-39 (immunoglobulin kappa variable 1D-39)
- IGKV1D-42 (immunoglobulin kappa variable 1D-42 (non-functional))
- IGKV1D-43 (immunoglobulin kappa variable 1D-43)
- IGKV1D-8 (immunoglobulin kappa variable 1D-8)
- IGKV2-24 (immunoglobulin kappa variable 2-24)
- IGKV2-28 (immunoglobulin kappa variable 2-28)
- IGKV2-29 (immunoglobulin kappa variable 2-29)
- IGKV2-30 (immunoglobulin kappa variable 2-30)
- IGKV2-40 (immunoglobulin kappa variable 2-40)
- IGKV2D-24 (immunoglobulin kappa variable 2D-24 (non-functional))
- IGKV2D-26 (immunoglobulin kappa variable 2D-26)
- IGKV2D-28 (immunoglobulin kappa variable 2D-28)
- IGKV2D-29 (immunoglobulin kappa variable 2D-29)
- IGKV2D-30 (immunoglobulin kappa variable 2D-30)
- IGKV3-15 (immunoglobulin kappa variable 3-15)
- IGKV3-20 (immunoglobulin kappa variable 3-20)
- IGKV3-7 (immunoglobulin kappa variable 3-7 (non-functional))
- IGKV3D-11 (immunoglobulin kappa variable 3D-11)
- IGKV3D-15 (immunoglobulin kappa variable 3D-15)
- IGKV3D-20 (immunoglobulin kappa variable 3D-20)
- IGKV3D-7 (immunoglobulin kappa variable 3D-7)
- IGKV4-1 (immunoglobulin kappa variable 4-1)
- IGKV5-2 (immunoglobulin kappa variable 5-2)
- IGKV6-21 (immunoglobulin kappa variable 6-21 (non-functional))
- IGKV6D-21 (immunoglobulin kappa variable 6D-21 (non-functional))
- IGKV6D-41 (immunoglobulin kappa variable 6D-41 (non-functional))
- IGLC1 (immunoglobulin lambda constant 1)
- IGLC2 (immunoglobulin lambda constant 2)
- IGLC3 (immunoglobulin lambda constant 3 (Kern-Oz+ marker))
- IGLC6 (immunoglobulin lambda constant 6)
- IGLC7 (immunoglobulin lambda constant 7)
- IGLL1 (immunoglobulin lambda like polypeptide 1)
- IGLL5 (immunoglobulin lambda like polypeptide 5)
- IGLV1-36 (immunoglobulin lambda variable 1-36)
- IGLV1-40 (immunoglobulin lambda variable 1-40)
- IGLV1-44 (immunoglobulin lambda variable 1-44)
- IGLV1-47 (immunoglobulin lambda variable 1-47)
- IGLV1-50 (immunoglobulin lambda variable 1-50 (non-functional))
- IGLV1-51 (immunoglobulin lambda variable 1-51)
- IGLV10-54 (immunoglobulin lambda variable 10-54)
- IGLV11-55 (immunoglobulin lambda variable 11-55 (non-functional))
- IGLV2-11 (immunoglobulin lambda variable 2-11)
- IGLV2-14 (immunoglobulin lambda variable 2-14)
- IGLV2-18 (immunoglobulin lambda variable 2-18)
- IGLV2-23 (immunoglobulin lambda variable 2-23)
- IGLV2-33 (immunoglobulin lambda variable 2-33 (non-functional))
- IGLV2-8 (immunoglobulin lambda variable 2-8)
- IGLV3-1 (immunoglobulin lambda variable 3-1)
- IGLV3-10 (immunoglobulin lambda variable 3-10)
- IGLV3-12 (immunoglobulin lambda variable 3-12)
- IGLV3-16 (immunoglobulin lambda variable 3-16)
- IGLV3-19 (immunoglobulin lambda variable 3-19)
- IGLV3-21 (immunoglobulin lambda variable 3-21)
- IGLV3-22 (immunoglobulin lambda variable 3-22)
- IGLV3-25 (immunoglobulin lambda variable 3-25)
- IGLV3-27 (immunoglobulin lambda variable 3-27)
- IGLV3-32 (immunoglobulin lambda variable 3-32 (non-functional))
- IGLV3-9 (immunoglobulin lambda variable 3-9)
- IGLV4-3 (immunoglobulin lambda variable 4-3)
- IGLV4-60 (immunoglobulin lambda variable 4-60)
- IGLV4-69 (immunoglobulin lambda variable 4-69)
- IGLV5-37 (immunoglobulin lambda variable 5-37)
- IGLV5-39 (immunoglobulin lambda variable 5-39)
- IGLV5-45 (immunoglobulin lambda variable 5-45)
- IGLV5-48 (immunoglobulin lambda variable 5-48 (non-functional))
- IGLV5-52 (immunoglobulin lambda variable 5-52)
- IGLV6-57 (immunoglobulin lambda variable 6-57)
- IGLV7-43 (immunoglobulin lambda variable 7-43)
- IGLV7-46 (immunoglobulin lambda variable 7-46)
- IGLV8-61 (immunoglobulin lambda variable 8-61)
- IGLV9-49 (immunoglobulin lambda variable 9-49)
- JCHAIN (joining chain of multimeric IgA and IgM)
- LIME1 (Lck interacting transmembrane adaptor 1)
- PIGR (polymeric immunoglobulin receptor)
- SYK (spleen associated tyrosine kinase)
- TRAV14DV4 (T cell receptor alpha variable 14/delta variable 4)
- TRAV16 (T cell receptor alpha variable 16)
- TRAV18 (T cell receptor alpha variable 18)
- TRAV19 (T cell receptor alpha variable 19)
- TRAV2 (T cell receptor alpha variable 2)
- TRAV3 (T cell receptor alpha variable 3)
- TRAV38-1 (T cell receptor alpha variable 38-1)
- TRAV38-2DV8 (T cell receptor alpha variable 38-2/delta variable 8)
- TRAV40 (T cell receptor alpha variable 40)
- TRAV8-1 (T cell receptor alpha variable 8-1)
- TRAV8-2 (T cell receptor alpha variable 8-2)
- TRAV8-3 (T cell receptor alpha variable 8-3)
- TRAV8-4 (T cell receptor alpha variable 8-4)
- TRAV8-6 (T cell receptor alpha variable 8-6)
- TRAV9-1 (T cell receptor alpha variable 9-1)
- TRAV9-2 (T cell receptor alpha variable 9-2)
- TRDV1 (T cell receptor delta variable 1)
- TRDV3 (T cell receptor delta variable 3)
- VPREB1 (V-set pre-B cell surrogate light chain 1)
- VPREB3 (V-set pre-B cell surrogate light chain 3)
